Phenotype: proboscis
Species: Mus musculus
Database: Mouse Genome Informatics, Mammalian Phenotype annotations of single-gene genotypes
Description: a long, cylindrical protuberance of the face that, in cyclopia or ethmocephaly, represents the nose
Identifier: MP:0006290
Parent terms: is a abnormal head shape

Genes whose perturbation gives this phenotype (11):
- b2b370.1Clo: b2b370.1Clo/b2b370.1Clo
- b2b370Clo: b2b370Clo/b2b370Clo
- Col2a1 (collagen, type II, alpha 1): Col2a1<tm1.1Ksec>/Col2a1<tm1.1Ksec> PMID:20730911
- Crkl (Crk like proto-oncogene, adaptor protein): Crkl<snoopy>/Crkl<snoopy> PMID:25565927
- Fat1 (FAT atypical cadherin 1): Fat1<tm1Cfc>/Fat1<tm1Cfc> PMID:12724416
- Foxh1 (forkhead box H1): Foxh1<b2b2662Clo>/Foxh1<b2b2662Clo>
- Ndst1 (N-deacetylase/N-sulfotransferase (heparan glucosaminyl) 1): Ndst1<b2b2230Clo>/Ndst1<b2b2230Clo>
- Nosip (nitric oxide synthase interacting protein): Nosip<Gt(OST138992)Lex>/Nosip<Gt(OST138992)Lex> PMID:25546391
- Pgap1 (post-GPI attachment to proteins 1): Pgap1<oto>/Pgap1<oto> PMID:10529425
- Pign (phosphatidylinositol glycan anchor biosynthesis, class N): Pign<m1Nisw>/Pign<m1Nisw> PMID:23213481
- Zic2 (zinc finger protein of the cerebellum 2): Zic2<Ku>/Zic2<Ku> PMID:18617531
